mitochondrial complex IV deficiency nuclear type 10
Rattus norvegicus, Rat Genome Database disease ontology annotations

A COX deficiency, benign infantile mitochondrial myopathy that has material basis in homozygous mutation in the COX14 gene on chromosome 12q13.12.

Identifier: DOID:0070496
Synonyms: MC4DN10
Parent terms: is a autosomal recessive disease; is a COX deficiency, benign infantile mitochondrial myopathy
Evidence codes: ISO sequence orthology

Genes annotated directly (1):
- Cox14 (cytochrome c oxidase assembly factor COX14): ISO from ClinVar; ISO from OMIM
